Disease: combined immunodeficiency and megaloblastic anemia with or without hyperhomocysteinemia
Species: Saccharomyces cerevisiae S288C
Database: Alliance of Genome Resources disease annotations
Description: A vitamin metabolic disorder characterized by combined immunodeficiency, megaloblastic anemia, and variable additional phenotypes including hyperhomocysteinemia, hemolytic uremic syndrome, macrocytosis, epilepsy, hearing loss, retinopathy, mildly impaired intellectual development, lymphopenia involving all subsets, and low T-cell receptor excision circles that has material basis in compound heterozygous mutation in the MTHFD1 gene on chromosome 14q23.
Identifier: DOID:0070742
Synonyms: CIMAH; methylenetetrahydrofolate dehydrogenase 1 deficiency; MTHFD1 deficiency
Parent terms: is a vitamin metabolic disorder; is a autosomal recessive disease; is a combined immunodeficiency; is a megaloblastic anemia
Evidence codes: IEA electronic annotation

Associated genes (2):
- ADE3 (trifunctional formate-tetrahydrofolate ligase/methenyltetrahydrofolate cyclohydrolase/methylenetetrahydrofolate dehydrogenase ADE3): implicated via orthology, IEA based on MTHFD1 (Hsa)
- MIS1 (trifunctional formate-tetrahydrofolate ligase/methenyltetrahydrofolate cyclohydrolase/methylenetetrahydrofolate dehydrogenase MIS1): implicated via orthology, IEA based on MTHFD1 (Hsa)
